Organism: Saccharomyces cerevisiae S288C
Source: Gene Ontology annotations
Aspect: molecular function
Evidence codes: IDA direct assay

Genes annotated directly (1):
- CDC33 (translation initiation factor eIF4E): enables, IDA PMID:24183571

GO term: mRNA cap binding
Binding to a 7-methylguanosine (m7G) group or derivative located at the 5' end of an mRNA molecule.
Identifier: GO:0098808
Parent terms: is a RNA cap binding; is a mRNA binding
